Conus catus: curated Gene Ontology annotations
Source: UniProt-GOA
Evidence codes: EXP inferred from experiment; IDA direct assay; IPI physical interaction

extracellular region (cellular component, GO:0005576)
- P0DQQ5 (Alpha-conotoxin CIC): located in, EXP PMID:26322961
- P58918 (Omega-conotoxin CVIB): located in, EXP PMID:10938268
- P58920 (Omega-conotoxin CVID): located in, EXP PMID:10938268
- P58917 (Omega-conotoxin CVIA): located in, EXP PMID:10938268

calcium channel inhibitor activity (molecular function, GO:0019855)
- P58917: enables, IDA PMID:10938268

transmembrane transporter binding (molecular function, GO:0044325)
- P58917: enables, IPI with UniProtKB:Q02294 PMID:10938268
